# dorsocentral bristle

Organism: Drosophila melanogaster
Source: Alliance of Genome Resources curated wild-type expression

A large, dorso-centrally located macrochaeta of the scutum. There are two pairs of these, anterior and posterior.

Genes expressed here (1):
- sc (scute): (third instar larval stage, in situ reporter) PMID:7649474; (third instar larval stage, in situ reporter) PMID:9753676

Further genes annotated to more specific terms (1):
ac

Identifier: FBbt:00004306
Synonyms: dorsocentral seta
Parent terms: is a macrochaeta; is a adult thoracic mechanosensory chaeta; is a bristle of mesothoracic tergum; part of scutum
Child terms with annotated genes: anterior dorsocentral bristle (1); posterior dorsocentral bristle (1)
